Organism: Homo sapiens
Source: PANTHER Pathway, Enrichment Map gene sets

Genes (3):
PDXK, PNPO, PSAT1

Pathway: Vitamin B6 metabolism
Identifier: P02787
